# LINC00970

Organism: Homo sapiens
Source: Enrichr library lncHUB lncRNA Co-Expression
Set type: genes whose expression correlates most with the named gene across public RNA-seq samples
Resource: https://amp.pharm.mssm.edu/lnchub/

Genes (100):
- LIN7C (lin-7 cell polarity scaffold C)
- GOLGA6L22 (golgin A6 family like 22)
- GPR18 (G protein-coupled receptor 18)
- ZDHHC20 (zDHHC palmitoyltransferase 20)
- GOLGA6L1 (golgin A6 family like 1)
- TRIM13 (tripartite motif containing 13)
- ZNF81 (zinc finger protein 81)
- FSIP2 (fibrous sheath interacting protein 2)
- CCDC122 (coiled-coil domain containing 122)
- SLC10A5 (solute carrier family 10 member 5)
- KERA (keratocan)
- ACOT9 (acyl-CoA thioesterase 9)
- GLIPR1L1 (GLIPR1 like 1)
- NEBL (nebulette)
- UBE3D (ubiquitin protein ligase E3D)
- ARL13A (ARF like GTPase 13A)
- PURB (purine rich element binding protein B)
- IL1RAPL1 (interleukin 1 receptor accessory protein like 1)
- TAS2R30 (taste 2 receptor member 30)
- GPR82 (G protein-coupled receptor 82)
- TRIM2 (tripartite motif containing 2)
- EIF1AX (eukaryotic translation initiation factor 1A X-linked)
- XIAP (X-linked inhibitor of apoptosis)
- SATB2 (SATB homeobox 2)
- IL5 (interleukin 5)
- ABHD13 (abhydrolase domain containing 13)
- KDM7A (lysine demethylase 7A)
- TAS2R50 (taste 2 receptor member 50)
- OR2D2 (olfactory receptor family 2 subfamily D member 2)
- PLEKHA3 (pleckstrin homology domain containing A3)
- PRSS48 (serine protease 48)
- TAS2R43 (taste 2 receptor member 43)
- INTS6 (integrator complex subunit 6)
- SLC12A2 (solute carrier family 12 member 2)
- XPO4 (exportin 4)
- NUFIP2 (nuclear FMR1 interacting protein 2)
- YY2 (YY2 transcription factor)
- EYS (EGF-like photoreceptor maintenance factor)
- FRK (fyn related Src family tyrosine kinase)
- TAS2R13 (taste 2 receptor member 13)
- GOLGA6L6 (golgin A6 family like 6 (gene/pseudogene))
- POC1B (POC1 centriolar protein B)
- SUGT1 (SGT1 assembly cochaperone of MIS12 kinetochore complex)
- PHC3 (polyhomeotic homolog 3)
- SLC9C1 (solute carrier family 9 member C1)
- CLDN20 (claudin 20)
- CD200R1L (CD200 receptor 1 like)
- TYW5 (tRNA-yW synthesizing protein 5)
- FRYL (FRY like transcription coactivator)
- TAS2R46 (taste 2 receptor member 46)
- SULT1B1 (sulfotransferase family 1B member 1)
- GALNT4 (polypeptide N-acetylgalactosaminyltransferase 4)
- PUS7L (pseudouridine synthase 7 like)
- DGKH (diacylglycerol kinase eta)
- DLEU7 (deleted in lymphocytic leukemia 7)
- BRWD3 (bromodomain and WD repeat domain containing 3)
- WDR74 (WD repeat domain 74)
- POF1B (POF1B actin binding protein)
- ZNF518A (zinc finger protein 518A)
- GEN1 (GEN1 structure-specific endonuclease)
- KCNRG (potassium channel regulator)
- AKAP11 (A-kinase anchoring protein 11)
- TAS2R19 (taste 2 receptor member 19)
- PLCB4 (phospholipase C beta 4)
- INO80D (INO80 complex subunit D)
- BCLAF3 (BCLAF1 and THRAP3 family member 3)
- NFAT5 (nuclear factor of activated T cells 5)
- VPS36 (vacuolar protein sorting 36 homolog)
- USP45 (ubiquitin specific peptidase 45)
- RBM41 (RNA binding motif protein 41)
- PTBP3 (polypyrimidine tract binding protein 3)
- BRCA2 (BRCA2 DNA repair associated)
- ACTR3C (actin related protein 3C)
- LPP (LIM domain containing preferred translocation partner in lipoma)
- C6orf163 (chromosome 6 open reading frame 163)
- LCOR (ligand dependent nuclear receptor corepressor)
- MBTPS2 (membrane bound transcription factor peptidase, site 2)
- PRSS37 (serine protease 37)
- POC1B-GALNT4 (POC1B-GALNT4 readthrough)
- KLF5 (KLF transcription factor 5)
- SERPINE3 (serpin family E member 3)
- N4BP2L2 (NEDD4 binding protein 2 like 2)
- POU5F2 (POU domain class 5, transcription factor 2)
- TAS2R3 (taste 2 receptor member 3)
- ZMYM2 (zinc finger MYM-type containing 2)
- ZNF124 (zinc finger protein 124)
- EEA1 (early endosome antigen 1)
- GNAT2 (G protein subunit alpha transducin 2)
- GCNT7 (glucosaminyl (N-acetyl) transferase family member 7)
- SPIN2A (spindlin family member 2A)
- APLF (aprataxin and PNKP like factor)
- PBOV1 (prostate and breast cancer overexpressed 1)
- ADAM20 (ADAM metallopeptidase domain 20)
- QRFP (pyroglutamylated RFamide peptide)
- PRDX4 (peroxiredoxin 4)
- GPR52 (G protein-coupled receptor 52)
- TAS2R4 (taste 2 receptor member 4)
- RAD51AP2 (RAD51 associated protein 2)
- DIAPH2 (diaphanous related formin 2)
- ZBTB38 (zinc finger and BTB domain containing 38)
